Familial LCAT deficiency
Homo sapiens, Orphanet rare diseases and associated genes

Familial LCAT (lecithin-cholesterol acyltransferase) deficiency (FLD) is a form of lecithin-cholesterol acyltransferase deficiency (LCAT) characterized clinically by corneal opacities, hemolytic anemia, and renal failure, and biochemically by severely decreased HDL cholesterol and complete deficiency of the LCAT enzyme.

Identifier: ORPHA:79293
Parent terms: is a LCAT deficiency; is a Rare constitutional hemolytic anemia

Associated genes (1):
- LCAT (lecithin-cholesterol acyltransferase): disease-causing germline mutation(s) (loss of function), PMID:9162740
